PMC6944215-kfz214 Supplementary materials.docx-2-AATK AATK
Homo sapiens, Enrichr library Rummagene kinases

Study: PMC6944215
Set type: gene sets mined from supplementary tables of open-access papers
Resource: https://rummagene.com/

Genes (50):
APOL1, CBLL2, ARHGEF10L, ADCY3, APOL2, CALY, BOC, AGXT, APOOL, CCNE1, ADCY8, CADPS2, BLVRA, CD6, ACHE, CDC42SE2, CAT, AHR, CABYR, CD164, ANKRD27, BACE2, ADCY1, ARRB2, CDH11,
ACE, BARX2, AVPR2, CCND1, CBLL1, BTG1, GRK2, ARVCF, BCAS2, APP, AKT1, AJAP1, AKR1B1, CDH1, AKAP12, AR, CASP3, ADCY5, ADRB2, BDNF, ARRB1, ALOX12, ADCY2, CA9, AKT3
